Organism: Homo sapiens
Source: ChEA3 tissue library, lymphatic
Content: genes co-expressed with the factor in samples of this tissue

Co-expressed genes (300):
PDGFRA, FAM110B, CSF1R, SLC40A1, C1QB, OLFML2A, VCAM1, CD163, JDP2, PCDH17, CD163L1, ETS2, AIF1L, PITPNM3, GATA6, ARHGEF40, MS4A7, RGL1, SPIC, APLNR, TMTC1, STAB2, SEMA3D, NDST1, SDK1,
C2CD2, RP11-807H22.6, C1QC, INSR, DAAM2, TNS1, ITGA1, LAMC3, TNS3, TIMP3, TSHZ3, LRP1, SDC3, ADAMTS5, SLIT2, OR5BP1P, EPHA8, WSCD1, LIPA, ITGA2B, RTN1, LAMA2, EFHD1, LRRC25, FCGRT,
PLXNB2, SLC16A9, P2RY6, TUBB1, NUP58P1, PEAK1, CD36, CXCL12, AFAP1L2, CD5L, PPBP, CDH11, P2RY13, AP2A2, CD302, CCL24, RAPGEF5, MESTP1, FCHO2, PRR5L, SERPINA5, OR5AO1P, SLCO2B1, PCDH7, LILRB5,
FBLN5, ADGRL2, ADRA2C, GLUL, TLR8, GP1BB, SH3BP2, EXTL1, PLVAP, CMKLR1, CTNND2, RP11-136F16.2, RP11-648L3.1, CFAP91, CCM2L, IGHV3-23, P3H2, NR5A1, SYNE1, CPED1, MCOLN1, CLIC5, CEBPD, RP11-526I8.2, NOS3,
RNF150, PDLIM2, TBCAP2, STAB1, MAN1C1, MS4A6A, ITGA9, CDH4, SCRT2, MERTK, CSF3R, NKX2-5, FPR1, HGF, TGFBR3, ZNF516, KAZN, GFRA2, OR5G1P, NAT8B, AC136896.2, PLEKHO2, NAIP, EIF4A1P1, GPR88,
IGHV4-28, ARHGAP28, CEACAM4, LRMDA, MGAM, NKX2-3, FIGN, IL1R2, RP11-185O21.1, RP11-676B18.2, RP11-759A9.2, OR2AJ1, SIGLEC11, OR5BQ1P, HK3, GAS7, RP11-93M12.1, PF4, IL34, SECTM1, STOX2, LRRC4, TPO, EPPK1, EHBP1L1,
CPEB4, PTH1R, HMOX1, ADAMTS2, CRHBP, TCHH, PHOSPHO1, WDFY3, NLRP12, GRN, ADGRE2, VNN3P, COXFA4L2, IGHV3-72, NAV3, ITGA8, HCK, SELENOP, ISM1, GAA, PTPRB, FRMD3, CH17-262H11.1, MMP8, IGF2R,
TLX1, RPS12P24, ZEB2, TACC1, PIK3AP1, CXCR2P1, RP3-400B16.2, ABLIM2, IGHV4-61, MYO7B, RP11-335M9.1, C1QA, HYAL2, NACC2, ADRA2B, CTD-3187F8.15, PTGER4P2, RAPH1, IGHV4-59, KCNJ5, COL8A2, ACSL1, CREB5, SLC7A8, CLIC2,
PTPRH, TCF21, DENND1A, MEFV, KCND3, WSB1, SIGLEC1, PICALM, CASKIN2, IRAK3, RP11-848G14.5, ENPEP, ADRA1B, SLC25A37, FCN1, FIBIN, TBX2, SNTG2, AC008984.7, VSIG4, RP11-187E13.3, RP11-313C15.2, CH17-60O17.5, NCF2, VSTM2L,
MTND5P32, VSIR, AC010731.6, MAN1A1, OLFM4, TMCC3, RP11-1110J8.1, AC233755.1, CNTN1, KAZALD1, SSC5D, MS4A4A, SHANK3, MTCO2P5, RP11-925D8.3, NLRC4, LILRB2, EIF4E3, CXCR1, OPCML, WDR86, NTN4, KLF14, SIGLEC12, DYSF,
NFASC, CAMKK2, CCNG1P1, SUCNR1, MTCYBP23, FCGR3B, PTGER4P3, TAS2R40, LTF, MAMDC2, TMEM37, CPVL, ANGPTL2, LPCAT2, RP11-62G11.1, F8, JPH4, SVEP1, FOXO3, PRKAR2B, RAB20, TLE2, SNX18, CDK2AP2P3, CR1,
ABCC8, OR51R1P, PALLD, MEGF9, PADI2, PDGFRB, IGHG2, SLC11A1, NPR3, GDPD2, EPHA7, FGL2, CXCL6, CEP112, RBM47, RP1-229K20.8, RP11-844P9.4, KCNJ5-AS1, ARHGAP12, IGSF21, TNRC18, RAB11FIP5, RASL11B, CTSS, NFE2

Transcription factor: MAFB (MAF bZIP transcription factor B)
